# Decreased circulating gonadotropin concentration

Organism: Homo sapiens
Source: Human Phenotype Ontology gene annotations

A reduction of the circulating level of a gonadotropin, that is, of a protein hormone secreted by gonadotrope cells of the anterior pituitary of vertebrates. The primary gonadotropins are luteinizing hormone (LH) and follicle-stimulating hormone (FSH).

Genes with this phenotype in their diseases (6):
- PNPLA6 (patatin like domain 6, lysophospholipase): Boucher-Neuhauser syndrome (OMIM:215470)
- GNRH1 (gonadotropin releasing hormone 1): hypogonadotropic hypogonadism 12 with or without anosmia (OMIM:614841)
- NDN (necdin, MAGE family member): Prader-Willi syndrome due to paternal deletion of 15q11q13 type 2 (ORPHA:177904, frequent); Prader-Willi syndrome due to paternal deletion of 15q11q13 type 1 (ORPHA:177901, frequent); Prader-Willi syndrome due to maternal uniparental disomy of chromosome 15 (ORPHA:98754, frequent)
- MAGEL2 (MAGE family member L2): Prader-Willi syndrome due to paternal deletion of 15q11q13 type 2 (ORPHA:177904, frequent); Prader-Willi syndrome due to paternal deletion of 15q11q13 type 1 (ORPHA:177901, frequent); Prader-Willi syndrome due to maternal uniparental disomy of chromosome 15 (ORPHA:98754, frequent)
- OCA2 (OCA2 melanosomal transmembrane protein): Prader-Willi syndrome due to paternal deletion of 15q11q13 type 2 (ORPHA:177904, frequent); Prader-Willi syndrome due to paternal deletion of 15q11q13 type 1 (ORPHA:177901, frequent); Prader-Willi syndrome due to maternal uniparental disomy of chromosome 15 (ORPHA:98754, frequent)
- SNRPN (small nuclear ribonucleoprotein polypeptide N): Prader-Willi syndrome due to paternal deletion of 15q11q13 type 2 (ORPHA:177904, frequent); Prader-Willi syndrome due to paternal deletion of 15q11q13 type 1 (ORPHA:177901, frequent); Prader-Willi syndrome due to maternal uniparental disomy of chromosome 15 (ORPHA:98754, frequent)

Further genes annotated to more specific terms (36):
AKT1 ANOS1 BAP1 CPE CYP19A1 DMXL2 FEZF1 FSHB GLI2 HESX1 KISS1 KISS1R LGR4 LHB LHX3 LHX4 MANF NF2 NHLH2 NR0B1 OTX2 PDGFB PIK3CA POU1F1 PRDM13
PROP1 ROBO1 SEMA3A SMARCB1 SMARCE1 SMO SUFU TAC3 TERT TRAF7 ZRSR2

Identifier: HP:0030339
Synonyms: Decreased circulating gonadotropin level
Parent terms: is a Abnormal circulating gonadotropin concentration
Child terms with annotated genes: Decreased circulating follicle stimulating hormone concentration (35); Decreased circulating luteinizing hormone level (34)
